transcription factor TFIIF complex
Danio rerio, Gene Ontology annotations

A general transcription initiation factor which in humans consists of a heterodimer of an alpha and a beta subunit. Helps recruit RNA polymerase II to the initiation complex and promotes translation elongation.

Identifier: GO:0005674
Parent terms: is a RNA polymerase II transcription regulator complex; part of RNA polymerase II, holoenzyme
Aspect: cellular component
Evidence codes: IBA biological aspect of ancestor; IEA electronic annotation

Genes annotated directly (1):
- gtf2f2a (general transcription factor IIF subnit 2a): part of, IEA; IBA
